dosage compensation complex assembly (GO:0042714)
Drosophila melanogaster, FlyEnrichr library GO Biological Process GeneRIF Predicted zscore

Set type: genes predicted for the term from their co-expression with genes already linked to it

Genes (16):
Acn, ADD1, AGO1, chif, Chro, CoRest, cos, fs(1)h, hang, Ino80, jumu, Nipped-A, Pc, pod1, Prp40, Tlk
